Organism: Drosophila melanogaster
Source: Alliance of Genome Resources disease annotations
Evidence codes: IEA electronic annotation

Associated genes (3):
- JhI-21 (Juvenile hormone Inducible-21): marker via orthology, IEA based on SLC7A5 (Hsa)
- dpp (decapentaplegic): marker via orthology, IEA based on BMP4 (Hsa)
- mnd (minidiscs): marker via orthology, IEA based on SLC7A5 (Hsa)

Further genes annotated to more specific terms (11):
CG33177, CG33178, Cyp18a1, Cyp303a1, Cyp304a1, Cyp305a1, Egfr, Hr96, Mgstl, Prosbeta1, pyd

Disease: esophagitis
INFLAMMATION, acute or chronic, of the ESOPHAGUS caused by BACTERIA, chemicals, or TRAUMA.
Identifier: DOID:11963
Synonyms: acute esophagitis
Parent terms: is a esophageal disease
Child terms with annotated genes: eosinophilic esophagitis (4); peptic esophagitis (8)
